Gene set: RFXANK
Species: Homo sapiens
Database: Enrichr library Enrichr Submissions TF-Gene Coocurrence
Set type: genes that most often occur with a transcription factor in gene lists submitted by users
Resource: http://amp.pharm.mssm.edu/Enrichr

Genes (299):
NEURL1, PPDPF, DDR2, PKM, TYMS, RPS24, BSG, S100A10, MAD2L2, CAPN1, AURKAIP1, RPS9, ECI1, ZFP36L2, PKN1, ARL6IP4, ISG15, GPX1, CD81, CDKN1A, MTHFR, CDK2AP2, NDRG1, FTH1, SOCS3,
LY6E, SQSTM1, FIBP, NDUFA11, MRPS12, PSMB8, SLC3A2, HSPB1, FAM89B, DDIT3, TPM1, GAPDH, SREBF1, MAP2K2, FEM1C, CSTB, MLF2, PRMT1, VIM, FDPS, TUBB6, FKBP2, ADRM1, FADS1, HHAT,
ATP6V0B, NHP2, SLC2A1, H2AX, MYC, CNN2, ID1, GUK1, DDAH2, NR2C2AP, NUBP2, MKNK2, CYBA, PTP4A3, ZYX, ALDOA, EIF4EBP1, CDC25B, MYL6, RBCK1, HMGA1, MCM5, PRNP, SMIM29, HSPBP1,
MARCKSL1, BAX, SRM, EGR1, SNRPB, COX6B1, CD63, PLIN3, FOS, RPS14, SERF2, ATF4, S100A13, VEGFA, POLR2E, IER2, MELTF, NPPC, PXDN, MRPL41, ANXA2, ID3, TIMP1, APRT, TRIM28,
PNKP, EEF1D, CFL1, LRIG1, HNRNPH1, HOOK2, MT2A, CLIC1, ATOX1, ACTG1, UCP2, TUBA4A, CLPP, PPP1CA, NDUFA3, SHMT2, HMGB2, TSPO, PRKCSH, TAGLN2, MCM7, NOSIP, UBE2C, AURKB, GPI,
TIMM13, USF2, STAT1, BTG1, PRDX5, EIF1, ABCB1, WDR18, EIF6, NAA38, TK1, RHOC, VASP, NUDT1, POLR1B, LSM4, JUND, ATP5F1D, ELOB, MIF, RPS19, TMSB10, RPS5, PTBP1, PGLS,
NAPSA, TUBB4B, B3GAT3, HYAL1, POLR1G, P4HB, NME4, CTDSP2, UBA52, MCM2, GSTP1, GPX4, CDC20, ENO1, SRCAP, CELSR1, CLTB, NDUFS8, NDUFB7, AGTRAP, PDLIM7, LGALS1, SLC25A1, HOOK1, IRF7,
DCTPP1, RPS19BP1, BLOC1S1, RPS15, GADD45GIP1, NR2F6, RPL14, DDX39A, CISH, EDF1, CHAC1, EMP3, PSMB10, TRIB3, PIGU, NDUFS7, RPS2, IFITM3, VPS28, RPL18, BHLHE40, TACC3, SCAND1, RUVBL2, RPS3,
CD44, ACTB, RPL35, FANCA, AP2S1, DYNLL1, GDF15, ARRB1, FOSL2, MICOS13, FTL, PDPK1, DDOST, SSR4, H3-3B, JUNB, PLTP, EIF3G, STAT3, TUBA1A, SERPINH1, COPE, TUBB, ZFP36, NCOR2,
CDT1, RPL13, LSM7, RALY, CAPG, SIVA1, GRN, S100A4, FLNB, ARPC1B, YIF1A, SOX4, JUN, PRDX2, KDM6B, HMG20B, PGF, CEBPB, MRPS7, RNASEH2A, ZFP36L1, ECH1, H1-2, DRAP1, PSMB9,
MED16, IRF3, ARL2, NDUFA13, TAGLN, DCXR, NCOA3, CCS, RPL28, MRTFA, RABAC1, COTL1, TXNIP, PSMA7, KLF6, MRPL28, CD151, NPC2, MCRIP2, EHD1, B2M, UBE2S, DNPEP, EXOSC4, MRPS34,
NME3, TNIP1, TRAF3, MTHFD2, RPL36, EPRS1, DDIT4, PFN1, MXD4, DPM2, ITM2C, SOCS2, AK2, RRM2, GATAD2A, POLR2L, PTTG1, CALR, HSPA8, TSPAN4, GTF2B, SOAT2, FKBP8, PAFAH1B3
